# relaxation of muscle

Organism: Xenopus tropicalis
Source: Gene Ontology annotations
Aspect: biological process
Evidence codes: IEA electronic annotation

A process in which the extent of muscle contraction is reduced. Muscle relaxation can involve a number of processes including the removal of calcium from the cytoplasm to the sarcoplasmic reticulum lumen through the action of Ca2+ ATPases. In some muscles, calcium-independent pathways also play a role in muscle relaxation by decreasing the phosphorylation state of myosin light chain.

Genes annotated directly (1):
- p2ry1 (purinergic receptor P2Y, G-protein coupled, 1): acts upstream of or within, IEA

Identifier: GO:0090075
Parent terms: is a muscle system process
